GO term: very-low-density lipoprotein particle
Species: Mus musculus
Database: Gene Ontology annotations
Description: A triglyceride-rich lipoprotein particle that is typically composed of APOB100, APOE and APOCs and has a density of about 1.006 g/ml and a diameter of between 20-80 nm. It is found in blood and transports endogenous products (newly synthesized cholesterol and triglycerides) from the liver.
Identifier: GO:0034361
Synonyms: very-low-density lipoprotein complex; VLDL complex; VLDL particle
Parent terms: is a triglyceride-rich plasma lipoprotein particle
Aspect: cellular component
Evidence codes: IBA biological aspect of ancestor; IDA direct assay; IEA electronic annotation; ISO sequence orthology; ISS sequence or structural similarity

Genes annotated directly (5):
- Apoc4 (apolipoprotein C-IV): part of, IDA PMID:12700345; IBA; IEA; ISO
- Apoc3 (apolipoprotein C-III): part of, IBA; ISO
- Apob (apolipoprotein B): part of, IBA; ISO; IEA
- Apoe (apolipoprotein E): part of, ISS; IBA; ISO; IEA
- Apoc1 (apolipoprotein C-I): part of, IBA; ISO; IEA

Genes annotated directly: part of, IBA; IEA; ISO (5):
Apoa5 Apoa4 Apoc2 Apoa1 Apom

Genes annotated directly: part of, IEA; ISO (4):
- Selenos (selenoprotein S)
- Apoa2 (apolipoprotein A-II)
- Apoh (apolipoprotein H)
- Pcyox1 (prenylcysteine oxidase 1)

Genes annotated directly: part of, ISO (12):
- Apol10a (apolipoprotein L 10A)
- Apol10b (apolipoprotein L 10B)
- Apol11a (apolipoprotein L 11a)
- Apol11b (apolipoprotein L 11b)
- Apol7a (apolipoprotein L 7a)
- Apol7b (apolipoprotein L 7b)
- Apol7c (apolipoprotein L 7c)
- Apol7e (apolipoprotein L 7e)
- Apol8 (apolipoprotein L 8)
- Apol9a (apolipoprotein L 9a)
- Apol9b (apolipoprotein L 9b)
- App (amyloid beta precursor protein)
